Gene set: RGS7 human tf ARCHS4 coexpression
Species: Homo sapiens
Database: Enrichr library ARCHS4 TFs Coexp
Set type: genes whose expression correlates most with the named gene across public RNA-seq samples
Resource: http://amp.pharm.mssm.edu/archs4

Genes (299):
CDK5R1, HPCAL4, SLC24A2, NRGN, FRRS1L, HS6ST3, GABBR1, UNC13A, PPFIA2, PHYHIP, SYNGR1, APBB1, SV2B, SEZ6L, ELMOD1, MAPRE3, ASPNAT, CNTNAP1, KCNC2, ADGRB2, SHTN1, SCN8A, MAP1A, GRIA3, MYT1L,
PCDHGC5, APBA1, KIAA0513, LRTM2, FAM163B, GRIA2, GAS7, SPTBN4, CADPS, UNC80, RBFOX3, RBFOX1, GRIN2A, ST8SIA3, CDK5R2, HSPA12A, KALRN, DYNC1I1, SLC25A23, CDKL5, YWHAH, OLFM1, CALM1, ADCY1, NPTN,
NRXN2, SRCIN1, ZNF365, TMEM130, CRYBA2, NALCN, CKMT1B, ATP1B1, KCNJ4, OPCML, JPH3, PRKACB, RFPL1, DNM3, CPNE6, CLSTN3, PRRT2, NPTX1, RAB3A, VAMP2, CADM2, PSD3, PCSK2, MYRIP, PCSK1N,
PNMA2, CEND1, SMIM43, TTBK1, TMEM151A, CNTN1, CAMKV, SNPH, GABBR2, CACNG3, CPE, IQSEC3, KCNMA1, RUNDC3A, ATP2B2, PNMA3, ARHGDIG, NPTXR, PRKAR1B, SYNJ1, SYT7, CNKSR2, DIRAS1, SCN3B, RASGRF1,
CHD5, CADM3, MICU3, VSNL1, RAPGEF4, VWA5B2, SVOP, SH3GL2, WSB2, ADAM11, SCAMP5, PNMA8B, NCDN, SNAP25, KCNJ9, ATP2B3, ANK2, SCN2A, PEG3, SERPINI1, SCG3, BSN, TRIM2, IDS, DDN,
SLC6A17, SLC22A17, PGBD5, MAPK8IP1, KCNC1, GPR158, TCEAL6, DNAJC6, DOCK3, SCG2, NDFIP1, RAB3C, KIF5A, GRIN1, ENO2, KCNA1, RAB6B, STX1A, SYN2, SLC4A10, GABRD, PLCB1, RGS4, TUBB4A, MYO5A,
PNMA8A, NECAB1, ARNT2, AGAP2, SEPTIN5, NDRG4, SLC17A7, FSTL5, RP5-1187M17.10, SV2A, NRSN2, PREPL, PDZD4, CCK, STXBP5L, TM4SF4, NAP1L2, UNC5A, GNAO1, STX1B, PTPRN2, GPRASP1, KCNQ2, PSD, SLC1A2,
RTN1, CAMK2A, KCNS1, KNDC1, UNC13C, ATP1B2, HAPLN4, CPLX1, GABRG2, ATP9A, SPOCK3, CASKIN1, DPP6, SPARCL1, CA11, BRSK1, MAPT, RTN3, DLGAP1, GABRA4, CLSTN1, PPP2R2C, FAIM2, SLC8A2, CAMK2B,
SYT11, SYT1, C11orf87, VXN, YWHAG, TMEM151B, SULT4A1, CTNND2, RGS7BP, GRM5, CHN1, MAP2, TMEM59L, TMOD2, RIMS3, GABRA1, APLP1, DLG2, KCNH3, DLG4, PRKCZ, NGEF, CDH22, PCLO, DIRAS2,
SNCB, NYAP1, HTR5A, TSPYL4, SEPTIN3, HCN2, DNM1, SYP, PACSIN1, CLCN4, PRKCE, KCNS2, KIAA1549L, KIF3C, CPLX2, GRM4, MCF2L, KCNT1, BMERB1, CALM3, MGAT5B, MTURN, MPPED1, SCN2B, ADAM22,
CALY, TSPAN7, AK5, B3GAT1, ATP1A3, CAMK2N1, STXBP1, RAP1GAP, CHRM1, CAMKK2, AC000041.10, SNAP91, JPH4, MAPK8IP2, SYN1, ARHGEF9, ATP6V1G2, NCS1, NDRG2, AJAP1, KCNH1, CABP1, RCAN2, SYNPR, FAM131B,
SLC12A5, CLVS2, TPPP, GDI1, TEF, FRMPD4, CLIP3, THRA, CORO2B, PEX5L, NMNAT2, NAPB, LYNX1, KCNA2, RPH3A, KIF1A, CREG2, SLC6A7, QDPR, LGI3, HPCA, SHC3, B4GAT1, LONRF2
